HOMEZ (homeobox and leucine zipper encoding) (part 3 of 4)
Homo sapiens, GTRD 20.06

Method: at least one ChIP-seq meta-cluster of the factor in the promoter, -1000 to +100 bp from the transcription start site

Bound genes, continued:
IGDCC4, IGF1R, IGF2BP2-AS1, IGF2BP3, IGF2R, IGFL4, IGLV1-36, IGLV1-47, IGLV6-57, IGSF23, IK, IKBKG, IKZF3, IKZF4, IKZF5, IL11RA, IL13RA1, IL17RB, IL17RC, IL18R1, IL1B, IL1R1, IL1RAP, IL1RN, IL23A,
IL32, IL34, IL40, IL5, IL5RA, IL6ST, IL6ST-DT, ILF3, ILF3-DT, ILK, ILKAP, ILRUN, ILRUN-AS1, IMMP2L, IMP3, IMPA1, IMPA2, IMPDH2, INAVA, INF2, ING1, ING3, ING5, INHBE, INIP,
INKA2, INKA2-AS1, INO80, INO80B, INO80B-WBP1, INO80C, INO80D, INPP5A, INPP5B, INPP5D, INPP5F, INPP5K, INSIG2, INSR, INTS10, INTS12, INTS13, INTS2, INTS3, INTS4, INTS5, INTS6, INTS6-AS1, INTS7, INTS8,
INTS9, INTU, IP6K2, IPMK, IPO11, IPO13, IPO4, IPO5, IPO7, IPO8, IPPK, IQCB1, IQCH, IQCH-AS1, IQGAP2, IQSEC1, IRAG1-AS1, IRAK4, IREB2, IRF2, IRF2-DT, IRF2BP1, IRF2BPL, IRF9, IRS1,
IRX3, ISCU, ISG15, ISG20L2, ISL2, ISLR2, ISM1, IST1, ITCH, ITFG1, ITFG2, ITGA1, ITGA2, ITGA2B, ITGA3, ITGA7, ITGA9-AS1, ITGAE, ITGAL, ITGAV, ITGB1, ITGB1-DT, ITGB1BP1, ITGB2, ITGB3,
ITGB4, ITGB5, ITIH1, ITIH3, ITIH4, ITK, ITPA, ITPKA, ITPR1, ITPR1-DT, ITPR2, ITPRIPL2, ITSN1, IVD, IVNS1ABP, IYD, JADE1, JADE3, JAG1, JAML, JARID2, JARID2-AS1, JMJD1C, JMJD1C-AS1, JMJD4,
JMJD6, JMJD7, JMJD7-PLA2G4B, JMY, JPT1, JPT2, JPX, JRK, JRKL, JUNB, JUND, KALRN, KANK1, KANK1-AS1, KANK4, KANSL1, KANSL1-AS1, KANSL1L, KANSL2, KANSL3, KAT14, KAT2B, KAT5, KAT7, KAT8,
KATNA1, KATNBL1, KATNIP, KAZALD1, KAZALD1-DT, KBTBD2, KBTBD3, KBTBD4, KBTBD6, KBTBD6-DT, KBTBD7, KBTBD8, KCNB1, KCNC1, KCNC3, KCNG3, KCNH1, KCNH4, KCNH6, KCNIP1-AS1, KCNIP2-AS1, KCNK12, KCNQ2, KCTD11, KCTD14,
KCTD16, KCTD18, KCTD19, KCTD21-AS1, KCTD5, KCTD8, KCTD9, KDELR1, KDELR2, KDM1A, KDM1B, KDM2A, KDM3A, KDM3B, KDM4A, KDM4B, KDM4C, KDM4D, KDM5B, KDM5D, KDM6A, KDM6B, KDM7A, KDM7A-DT, KDM8,
KDSR, KGD4, KHDC4, KHDRBS1, KHDRBS3, KHK, KHNYN, KIAA0232, KIAA0319, KIAA0319L, KIAA0513, KIAA0753, KIAA1143, KIAA1191, KIAA1217, KIAA1586, KIAA1671, KIAA1958, KIAA2013, KICS2, KIDINS220, KIF11, KIF12, KIF13A, KIF14,
KIF15, KIF16B, KIF18A, KIF18B, KIF1B, KIF20A, KIF20B, KIF21A, KIF22, KIF25, KIF2A, KIF2C, KIF9, KIFAP3, KIFBP, KIFC1, KIFC3, KIN, KIZ, KLB, KLC4, KLF11, KLF13, KLF5, KLF6,
KLF7, KLHDC10, KLHDC4, KLHDC7A, KLHDC9, KLHL12, KLHL18, KLHL2, KLHL20, KLHL21, KLHL24, KLHL26, KLHL28, KLHL38, KLHL42, KLHL5, KLKB1, KLLN, KLRG1, KMO, KMT2A, KMT2B, KMT2C, KMT2E, KMT5A,
KMT5B, KMT5C, KNL1, KNTC1, KPNA2, KPNA4, KPNA5, KPNB1, KPNB1-DT, KRABD2, KRABD5, KRAS, KRCC1, KREMEN1, KRIT1, KRR1, KRT10, KRT10-AS1, KRT7, KRT7-AS, KRT8, KRTAP3-1, KRTAP5-7, KRTCAP2, KRTDAP,
KSR1, KTN1, KTN1-AS1, KXD1, KYAT1, KYAT3, KYNU, L3MBTL1, LACTB, LACTB2, LACTB2-AS1, LAMA1, LAMB2, LAMC1, LAMP1, LAMTOR1, LAMTOR2, LAMTOR3, LAMTOR4, LANCL1, LANCL2, LAP3, LAPTM4B, LARGE1, LARP1,
LARP1B, LARP4, LARP7, LARS2, LAS1L, LASP1, LATS2, LAX1, LBHD1, LBR, LBX2-AS1, LCA5, LCAT, LCDR, LCLAT1, LCMT1, LCMT1-AS1, LCMT2, LCN10, LCN8, LCP2, LDAH, LDB1, LDHA, LDHD,
LDLR, LDLRAD4, LEKR1, LEMD2, LEMD3, LEO1, LETM1, LFNG, LGALS1, LGALS3BP, LGI4, LGMN, LGR4, LGR5, LHB, LHFPL4, LHFPL5, LHPP, LIAT1, LIG1, LIG3, LIG4, LIMA1, LIMD1, LIMK2,
LIMS1, LIN28B, LIN28B-AS1, LIN37, LIN52, LIN54, LIN7A, LIN7C, LIN9, LINC-PINT, LINC00112, LINC00216, LINC00222, LINC00239, LINC00240, LINC00261, LINC00339, LINC00467, LINC00479, LINC00485, LINC00616, LINC00620, LINC00652, LINC00654, LINC00662,
LINC00667, LINC00668, LINC00680, LINC00853, LINC00857, LINC00863, LINC00870, LINC00886, LINC00910, LINC00921, LINC00929, LINC00933, LINC00957, LINC01011, LINC01012, LINC01038, LINC01089, LINC01091, LINC01124, LINC01126, LINC01128, LINC01134, LINC01149, LINC01234, LINC01270,
LINC01276, LINC01278, LINC01285, LINC01291, LINC01293, LINC01322, LINC01399, LINC01409, LINC01426, LINC01484, LINC01506, LINC01511, LINC01547, LINC01549, LINC01572, LINC01586, LINC01600, LINC01607, LINC01609, LINC01623, LINC01635, LINC01671, LINC01767, LINC01770, LINC01775,
LINC01820, LINC01823, LINC01829, LINC01833, LINC01843, LINC01844, LINC01876, LINC01909, LINC01923, LINC01970, LINC01988, LINC01999, LINC02008, LINC02015, LINC02028, LINC02068, LINC02093, LINC02166, LINC02168, LINC02193, LINC02204, LINC02210, LINC02210-CRHR1, LINC02226, LINC02243,
LINC02251, LINC02256, LINC02259, LINC02275, LINC02288, LINC02321, LINC02323, LINC02324, LINC02331, LINC02366, LINC02410, LINC02453, LINC02454, LINC02458, LINC02481, LINC02487, LINC02525, LINC02532, LINC02535, LINC02541, LINC02542, LINC02569, LINC02593, LINC02609, LINC02614,
LINC02684, LINC02709, LINC02747, LINC02754, LINC02777, LINC02800, LINC02880, LINC02889, LINC02897, LINC02961, LINC02980, LINC02985, LINC02987, LINC03009, LINC03011, LINC03050, LINC03064, LINC03100, LINC03146, LINGO1-AS1, LIPT1, LITATS1, LIX1L-AS1, LL0XNC01-250H12.3, LLGL2,
LLPH, LLPH-DT, LMAN1, LMAN1L, LMBR1, LMBRD1, LMBRD2, LMCD1, LMF1, LMLN, LMNA, LMNB1, LMNB1-DT, LMNB2, LMNTD2, LMO1, LMO4, LMO7, LMTK2, LNC-LBCS, LNCTAM34A, LNP1, LNPK, LOC100128362, LOC100130612,
LOC100131496, LOC100288637, LOC100289230, LOC100419318, LOC100419572, LOC100421387, LOC100422188, LOC100505942, LOC100505985, LOC100506235, LOC100506405, LOC100507053, LOC100507250, LOC100652758, LOC100652967, LOC100996660, LOC101927344, LOC101927377, LOC101927468, LOC101927572, LOC101927609, LOC101927687, LOC101927993, LOC101928053, LOC101928565,
LOC101928894, LOC101929408, LOC101929609, LOC101929657, LOC101930041, LOC102723834, LOC105369167, LOC105369728, LOC105370047, LOC105370460, LOC105370532, LOC105370777, LOC105371083, LOC105371430, LOC105372430, LOC105372705, LOC105372988, LOC105373888, LOC105375070, LOC105375781, LOC105376060, LOC105376944, LOC105377134, LOC105377261, LOC105377329,
LOC105379109, LOC107984851, LOC107984948, LOC107986277, LOC122526780, LOC124900192, LOC124900217, LOC124900275, LOC124900291, LOC124900322, LOC124900329, LOC124900339, LOC124900375, LOC124900399, LOC124900414, LOC124900430, LOC124900476, LOC124900538, LOC124900562, LOC124901355, LOC124901405, LOC124902629, LOC124903031, LOC124903387, LOC124903629,
LOC124903667, LOC124904048, LOC124904072, LOC124904242, LOC124904411, LOC124904613, LOC124904634, LOC124904642, LOC124904695, LOC124904890, LOC124904917, LOC124905068, LOC124905119, LOC124905134, LOC124906194, LOC124907725, LOC124907890, LOC124909425, LOC127814295, LOC284788, LOC388282, LOC389602, LOC642474, LOH12CR2, LONP1,
LONP2, LONRF1, LOX, LOXHD1, LOXL3, LPAR6, LPCAT3, LPCAT4, LPGAT1, LPGAT1-AS1, LPIN1, LPIN2, LPIN3, LPP, LRBA, LRCH1, LRG1, LRIF1, LRIG1, LRIG2, LRIG2-DT, LRIG3, LRIG3-DT, LRMDA, LRP1,
LRP10, LRP11, LRP12, LRP2BP, LRP4-AS1, LRP6, LRPPRC, LRR1, LRRC1, LRRC15, LRRC23, LRRC28, LRRC36, LRRC37A3, LRRC37A5P, LRRC37B, LRRC40, LRRC42, LRRC45, LRRC46, LRRC47, LRRC4C, LRRC51, LRRC57, LRRC58,
LRRC59, LRRC61, LRRC70, LRRC71, LRRC75B, LRRC8A, LRRC8B, LRRC8D, LRRC9, LRRCC1, LRRD1, LRRIQ1, LRRIQ3, LRSAM1, LRWD1, LSAMP, LSG1, LSM1, LSM10, LSM11, LSM12, LSM14B, LSM2, LSM5, LSM6,
LSM8, LSP1P4, LSR, LSS, LTAP1, LTB4R2, LTBP1, LTBP3, LTBP4, LTN1, LTO1, LTV1, LUC7L, LUC7L2, LUC7L3, LUCAT1, LURAP1L, LURAP1L-AS1, LUZP1, LYAR, LYPLA1, LYPLA2, LYPLAL1, LYPLAL1-DT, LYRM1,
LYRM7, LYSMD1, LYSMD3, LYSMD4, LYST, LYVE1, LYZ, LZTR1, LZTS2, LZTS3, M6PR, MAB21L3, MACF1, MACO1, MAD1L1, MAD2L1, MAD2L1BP, MAEA, MAFB, MAFF, MAFK, MAG, MAGED1, MAGED2, MAGEF1,
MAGI1, MAGI1-IT1, MAGI2-AS3, MAGI3, MAGOHB, MAHAC, MAIP1, MAK16, MALAT1, MALSU1, MALT1, MAMDC2, MAML2, MAML3, MAN1A1, MAN2A1, MAN2A2, MAN2C1, MANCR, MAOA, MAP1LC3B, MAP1S, MAP2, MAP2K1, MAP2K2,
MAP2K3, MAP2K4, MAP2K6, MAP2K7, MAP3K1, MAP3K10, MAP3K11, MAP3K13, MAP3K14, MAP3K2, MAP3K2-DT, MAP3K3, MAP3K7, MAP3K9, MAP4, MAP4K3, MAP4K3-DT, MAP4K5, MAPDA, MAPK11, MAPK13, MAPK14, MAPK1IP1L, MAPK6, MAPK6-DT,
MAPK8, MAPK8IP2, MAPKAP1, MAPKAPK3, MAPKBP1, MAPRE1, MAPRE2, MARCHF10, MARCHF2, MARCHF3, MARCHF4, MARCHF5, MARCHF6, MARCHF6-DT, MARCHF7, MARCHF8, MARCHF9, MARF1, MARK3, MARK4, MARS1, MARVELD2, MASP1, MASP2, MAST1,
MAST3, MAST4, MASTL, MAT1A, MAT2B, MATCAP2, MATR3, MAU2, MAVS, MAX, MAZ, MB, MBD1, MBD2, MBD3, MBD5, MBD6, MBIP, MBL2, MBLAC2, MBNL1, MBNL2, MBNL3, MBOAT7, MBP,
MBTD1, MBTPS1, MBTPS2, MC5R, MCAT, MCCC1, MCCC2, MCEE, MCF2L, MCFD2, MCL1, MCM10, MCM2, MCM3, MCM3AP, MCM3AP-AS1, MCM4, MCM6, MCM7, MCM8, MCM8-AS1, MCM9, MCMBP, MCOLN1, MCRIP2,
MCRS1, MCTS1, MCU, MDC1, MDH1, MDH1B, MDH2, MDK, MDM2, MDM4, MDN1, MDP1, MEAF6, MEAK7, MECR, MED1, MED10, MED12, MED12L, MED13, MED14, MED15, MED15P9, MED16, MED17,
MED18, MED21, MED22, MED23, MED24, MED25, MED26, MED27, MED30, MED31, MED4, MED6, MED7, MED9, MEF2A, MEF2C-AS1, MEF2D, MEGF8, MEGF9, MEIS1, MEIS2, MEMO1, MEN1, MEP1A, MEPCE,
MEST, MET, METAP1, METAP1D, METAP2, METRN, METTL1, METTL13, METTL14, METTL14-DT, METTL15, METTL16, METTL21A, METTL22, METTL23, METTL25, METTL25B, METTL26, METTL2A, METTL2B, METTL3, METTL4, METTL5, METTL8, METTL9,
MEX3C, MFAP1, MFAP3, MFF, MFF-DT, MFN1, MFN2, MFSD1, MFSD11, MFSD12, MFSD8, MGA, MGAT4A, MGAT5, MGAT5B, MGME1, MGRN1, MGST2, MHENCR, MIA2, MIA3, MIB1, MIB2, MICB, MICOS10,
MICOS10-DT, MICOS13, MICU1, MICU2, MID1IP1, MIDEAS, MIDEAS-AS1, MIDN, MIEN1, MIER1, MIER3, MIF, MIGA1, MIGA2, MIMS2, MIMT1, MINCR, MINDY1, MINDY2, MINDY2-DT, MINPP1, MIPEP, MIPEPP3, MIPOL1, MIR100HG,
MIR101-2, MIR1224, MIR1245B, MIR1273C, MIR1302-3, MIR132, MIR145, MIR1538, MIR17HG, MIR181A2HG, MIR193BHG, MIR2113HG, MIR22HG, MIR300, MIR3131, MIR3136, MIR3142HG, MIR3155A, MIR3176, MIR3178, MIR3180-4, MIR3180-5, MIR3188, MIR3189, MIR320A,
MIR34AHG, MIR3613, MIR3663, MIR3681HG, MIR3684, MIR375, MIR378D2HG, MIR3913-1, MIR3926-2, MIR3928, MIR3936HG, MIR3939, MIR3976HG, MIR4309, MIR4317, MIR4434, MIR4437, MIR4449, MIR4453HG, MIR4458HG, MIR4466, MIR4470, MIR449C, MIR4522, MIR4525,
MIR4531, MIR4637, MIR4715, MIR4716, MIR4727, MIR4754, MIR483, MIR4999, MIR5091, MIR5093, MIR5188, MIR5190, MIR5197, MIR548AW, MIR548H2, MIR549A, MIR5588, MIR5694, MIR5707, MIR5708, MIR6070, MIR6081, MIR618, MIR638, MIR676,
MIR6771, MIR6821, MIR6853, MIR7-3, MIR7-3HG, MIR7153, MIR760, MIR7845, MIR7973-1, MIR9-3HG, MIR924HG, MIR933, MIS12, MISFA, MISO1, MISP3, MITD1, MIX23, MIXL1, MKLN1, MKLN1-AS, MKNK1, MKRN1, MKRN2, MKS1,
MLEC, MLF1, MLF1-DT, MLF2, MLH3, MLKL, MLLT1, MLLT3, MLLT6, MLNR, MLPH, MLST8, MMACHC, MMADHC, MMADHC-DT, MMD, MMP11, MMP15, MMRN1, MMS19, MMS22L, MMUT, MNAT1, MND1, MNT,
MOB1A, MOB1B, MOB4, MOCOS, MOCS2, MOCS2-DT, MOGAT2, MOK, MON1A, MON2, MON2-AS1, MORC2, MORC3, MORF4L2, MORN2, MORN5, MOSPD2, MOXD1, MPC1, MPC2, MPDZ, MPG, MPHOSPH10, MPHOSPH6, MPHOSPH8,
MPLKIP, MPND, MPP1, MPPE1, MPST, MPZ, MPZL1, MPZL2, MRE11, MRFAP1, MRFAP1L1, MRFAP1L2, MRM1, MRNIP, MRNIP-DT, MRO, MROCKI, MRPL1, MRPL10, MRPL11, MRPL12, MRPL13, MRPL14, MRPL15, MRPL17,
MRPL18, MRPL19, MRPL2, MRPL20, MRPL22, MRPL28, MRPL3, MRPL30, MRPL33, MRPL35, MRPL36, MRPL38, MRPL39, MRPL4, MRPL40, MRPL41, MRPL44, MRPL45, MRPL46, MRPL47, MRPL49, MRPL50, MRPL51, MRPL52, MRPL53,
MRPL54, MRPL57, MRPL58, MRPS10, MRPS11, MRPS14, MRPS16, MRPS17, MRPS18B, MRPS18C, MRPS2, MRPS23, MRPS24, MRPS26, MRPS27, MRPS28, MRPS30, MRPS30-DT, MRPS31, MRPS31P5, MRPS33, MRPS34, MRPS35, MRPS9, MRTFA,
MRTO4, MSANTD2, MSANTD2-AS1, MSANTD3, MSANTD4, MSH6, MSI2, MSMO1, MSMP, MSRA, MSRB1, MST1, MSTO1, MSX1, MT2A, MTA2, MTA3, MTAP, MTARC1, MTBP, MTCH1, MTCO3P12, MTCO3P47, MTDH, MTERF1,
MTERF2, MTERF3, MTERF4, MTF2, MTFMT, MTFR1, MTFR1L, MTFR2, MTG1, MTG2, MTHFD1L, MTHFD2, MTHFD2L, MTHFR, MTHFSD, MTIF3, MTLN, MTMR11, MTMR12, MTMR14, MTMR2, MTMR3, MTMR4, MTMR9, MTNAP1,
MTPN, MTR, MTRES1, MTREX, MTRF1L, MTRR, MTSS1, MTSS2, MTTP, MTX2, MTX3, MUC12-AS1, MUS81, MVB12A, MVB12B, MVD, MVP, MXI1, MXRA7, MYBBP1A, MYBL1, MYBL2, MYBPC1, MYC, MYCBP,
MYCBP2, MYCL, MYDGF, MYEF2, MYH9, MYH9-DT, MYL12-AS1, MYL12A, MYL12B, MYL5, MYL6B, MYLIP, MYLK, MYNN, MYO10, MYO15B, MYO19, MYO1B, MYO1C, MYO3B-AS1, MYO5C, MYO6, MYO7A, MYO9A, MYO9B,
MYOM1, MYOM3, MYORG, MYPOP, MYRFL, MYSM1, MZT1, MZT2A, MZT2B, N4BP1, N4BP2, N4BP2L1, N4BP2L2, NAA15, NAA20, NAA30, NAA35, NAA38, NAA40, NAA60, NAA80, NAALAD2, NAB1, NABP1, NABP2,
NACA, NACC1, NADK2, NAE1, NAF1, NAGLU, NAIF1, NAMPT, NAMPT-AS1, NANOS1, NANS, NAP1L1, NAPB, NAPG, NARS1, NARS2, NAT10, NAT8, NAT9, NAV2, NAXD, NBAS, NBEAL1, NBEAL2, NBEAP2,
NBN, NBPF11, NBPF12, NBPF19, NBPF25P, NBPF3, NBR1, NCAPD2, NCAPG, NCAPG2, NCBP1, NCBP2, NCBP2AS2, NCBP3, NCDN, NCEH1, NCKAP1, NCMAP, NCOA2, NCOA3, NCOA4, NCOA5, NCOA7, NCOR1, NCOR2,
NCSTN, NDC1, NDC80, NDE1, NDEL1, NDFIP2, NDFIP2-AS1, NDRG1, NDRG2, NDRG3, NDRG4, NDST1, NDST2, NDUFA10, NDUFA11, NDUFA12, NDUFA2, NDUFA5, NDUFA7, NDUFA8, NDUFA9, NDUFAB1, NDUFAF1, NDUFAF2, NDUFAF3,
NDUFAF4, NDUFAF5, NDUFAF6, NDUFAF8, NDUFB1, NDUFB11, NDUFB2, NDUFB2-AS1, NDUFB3, NDUFB5, NDUFB6, NDUFB7, NDUFC1, NDUFC2, NDUFC2-KCTD14, NDUFS1, NDUFS2, NDUFS3, NDUFS4, NDUFS8, NDUFV1, NDUFV1-DT, NDUFV2, NDUFV2-AS1, NDUFV3,
NEAT1, NECAP2, NECTIN2, NECTIN3, NEDD4, NEDD4L, NEDD9, NEIL1, NEIL2, NEK1, NEK10, NEK2, NEK2-DT, NEK4, NEK5, NEK6, NEK7, NEK9, NELFA, NELFCD, NELFE, NEMF, NEMP1, NEMP2, NEMP2-DT,
NEPRO-AS1, NES, NET1, NETO2, NEU1, NEU4, NEURL2, NEURL3, NEURL4, NF1, NFAT5, NFATC3, NFATC4, NFE2L2, NFE2L3, NFIA, NFIA-AS1, NFIB, NFIL3, NFIX, NFKBIA, NFKBIE, NFKBIL1, NFKBIZ, NFU1,
NFXL1, NFYB, NFYC, NGDN, NGEF, NGLY1, NGRN, NHERF1, NHLRC1, NHP2, NHSL1, NIBAN3, NID1, NIFK, NINJ1, NIP7, NIPA1, NIPAL2, NIPBL, NIPSNAP1, NIPSNAP2, NIT2, NKAIN1, NKAIN4, NKAPD1,
NKAPP1, NKD1, NKIRAS1, NKIRAS2, NKTR, NKX2-1, NKX3-1, NKX3-2, NLE1, NLGN2, NLK, NLN, NLRC4, NLRC5, NLRP1, NLRP12, NLRP14, NLRX1, NMBR, NMD3, NME1, NME1-NME2, NME2, NME7, NME9,
NMRAL1, NMRK1, NMT1, NNT, NOAZFP, NOB1, NOC3L, NOC4L, NOCT, NOL10, NOL3, NOL6, NOL7, NOL9, NOMO1, NOMO2, NOMO3, NONO, NOP10, NOP14, NOP16, NOP56, NOP58, NOP9, NORAD,
NOS3, NOSIP, NOXA1, NOXO1, NPAT, NPC1L1, NPDC1, NPHP1, NPHP3, NPHP3-ACAD11, NPHP3-AS1, NPIPB2, NPPA-AS1, NPPB, NPR3, NPRL3, NPSR1-AS1, NPTN, NQO1, NQO1-DT, NQO2, NR1D1, NR1H2, NR1H4, NR1I3,
NR2C1, NR2F1, NR2F1-AS1, NR2F2, NR2F2-AS1, NR2F6, NR3C2, NR4A3, NR6A1, NRAS, NRAV, NRBF2, NRBP1, NRDC, NRDE2, NRIP1, NRL, NRM, NRP1, NRSN2, NRSN2-AS1, NRTN, NSA2, NSD3, NSDHL,
NSFL1C, NSG2, NSL1, NSMCE1, NSMCE1-DT, NSMCE2, NSMCE4A, NSMF, NSRP1, NSUN2, NSUN3, NSUN4, NSUN5, NSUN6, NSUN7, NT5C3A, NT5DC2, NT5DC3, NT5M, NTAN1, NTN4, NUAK2, NUB1, NUBPL, NUCB1,
NUCB2, NUCLEOLIN, NUDC, NUDCD3, NUDT13, NUDT16, NUDT16-DT, NUDT18, NUDT19, NUDT2, NUDT5, NUDT7, NUDT9, NUF2, NUFIP1, NUFIP2, NUMA1, NUP107, NUP133, NUP153, NUP155, NUP160, NUP188, NUP205, NUP210,
NUP214, NUP35, NUP37, NUP42, NUP43, NUP54, NUP58, NUP62CL, NUP85, NUP93, NUS1, NUSAP1, NUTF2, NUTM1, NUTM2A-AS1, NUTM2B-AS1, NVL, NXN, NYAP1, OASL2P, OAZ2, OBI1, OBSCN-AS1, OCIAD1, ODAD4,
ODAM, ODC1, ODR4, OFD1, OGA, OGDH, OGDHL, OGFOD2, OGFR-AS1, OGG1, OGT, OIP5, OLFM1, OLFM2, OLFML3, OLMALINC, OMA1, ONECUT1, ONECUT2, OPA1, OPN3, OPN5, OPRM1, OR2F1, OR7E14P,
ORAI3, ORC1, ORC3, ORC4, ORC5, ORC6, ORM1, ORMDL2, ORMDL3, OSBP, OSBP2, OSBPL10, OSBPL3, OSBPL6, OSBPL7, OSBPL8, OSBPL9, OSER1, OSER1-DT, OSGEP, OSGEPL1, OSGEPL1-AS1, OSGIN1, OSMR, OSR2,
OST4, OSTC, OSTF1, OSTM1, OTUD3, OTUD4, OTUD6B, OTUD6B-AS1, OTUD7B, OTULIN, OTULIN-DT, OVCA2, OVGP1, OXA1L, OXA1L-DT, OXLD1, OXNAD1, OXR1, OXSM, OXSR1, P2RX4, P2RX6, P2RX7, P2RY6, P3H1,
P4HA1, P4HB, PA2G4, PABIR2, PABPC1, PABPC4, PABPN1, PACRG, PACRGL, PACSIN2, PACSIN3, PAFAH1B1, PAFAH1B3, PAFAH2, PAH, PAIP1, PAIP2, PAK1, PAK1IP1, PAK2, PALB2, PALD1, PALM, PAM, PAM16,
PAN2, PAN3, PANK1, PANK1-AS1, PANK3, PANK4, PANO1, PANX1, PAPOLA, PAPOLG, PAPSS1, PAQR4, PAQR6, PAQR8, PAQR9, PAQR9-AS1, PARAIL, PARD3, PARG, PARGP1, PARL, PARM1, PARN, PARP1, PARP11,
PARP12, PARP16, PARP2, PARP3, PARP4, PARPBP, PARS2, PART1, PATL1, PATL1-DT, PAWR, PAXBP1, PAXBP1-AS1, PBK, PBRM1, PBX1-AS1, PBX2, PC, PCAT19, PCAT7, PCBD2, PCBP1-AS1, PCBP2, PCCA, PCCB,
PCDH9, PCDHA3, PCDHA4, PCDHB11, PCDHB13, PCDHB16, PCDHB8, PCDHB9, PCDHGB2, PCDHGB6, PCDHGB7, PCED1A, PCED1B, PCGF2, PCGF3, PCGF3-AS1, PCGF5, PCID2, PCK1, PCK2, PCLAF, PCM1, PCMTD1, PCNA, PCNP,
PCNX1, PCNX3, PCNX4, PCNX4-DT, PCSK1, PCSK9, PCTP, PCYOX1, PCYOX1L, PCYT1A, PDAP1, PDCD1, PDCD10, PDCD11, PDCD2, PDCD2L, PDCD6, PDCD6IP, PDCL, PDCL3, PDE11A, PDE3B, PDE4C, PDE4D, PDE4DIP,
PDE4DIPP6, PDE5A, PDE6D, PDE7A, PDE8A, PDE9A, PDF, PDGFB, PDGFRL, PDHX, PDIA3, PDIA4, PDIA5, PDIA6, PDK2, PDK4, PDLIM1, PDLIM2, PDLIM5, PDP1, PDPR, PDRG1, PDS5A, PDS5B, PDSS1,
PDSS2, PDXDC1, PDXDC2P, PDXDC2P-NPIPB14P, PDXK, PDZD2, PDZD8, PDZK1, PDZK1IP1, PEAK1, PEAK3, PEBP1, PEDS1, PEDS1-UBE2V1, PEG10, PEG3, PELATON, PELI3, PELO, PEMT, PER2, PERP, PET117, PEX1, PEX11A,
PEX11B, PEX12, PEX13, PEX14, PEX19, PEX2, PEX3, PEX39, PEX5, PFDN1, PFDN4, PFDN5, PFKFB1, PFKFB2, PFKFB4, PFN2, PGAM5, PGAP1, PGAP2, PGAP4, PGBD1, PGBD2, PGBD5, PGC, PGCKA1,
PGD, PGGT1B, PGK1, PGLS, PGLS-DT, PGM1, PGM2, PGRMC2, PGS1, PHACTR4, PHAF1, PHB1, PHC2, PHC3, PHF1, PHF10, PHF13, PHF14, PHF19, PHF20, PHF20L1, PHF3, PHF7, PHF8, PHKB,
PHKG2, PHLDA1, PHLDB1, PHLDB2, PHLDB3, PHLPP1, PHOSPHO1, PHOSPHO2, PHTF2, PHYH, PI4K2A, PI4KA, PI4KAP2, PIAS1, PIAS2, PIBF1, PICALM, PIERCE1, PIERCE2, PIGB, PIGBOS1, PIGC, PIGF, PIGG, PIGH,
PIGK, PIGL, PIGM, PIGN, PIGO, PIGO-AS1, PIGU, PIGV, PIGW, PIH1D1, PIH1D2, PIK3C2A, PIK3C3, PIK3CA, PIK3CA-DT, PIK3CB, PIK3IP1, PIK3R1, PIK3R2, PIK3R3, PIK3R4, PIM1, PIM2, PIM3, PIMREG,
PIN1, PIN1-DT, PINK1, PINX1, PIP4K2B, PIP4P1, PIP4P2, PIP5K1B, PIP5KL1, PIPOX, PISD, PITPNA-AS1, PITPNB, PITPNM1, PITPNM3, PITRM1, PIWIL2, PJA2, PJVK, PKD1, PKD1L2, PKD1P6, PKD2, PKHD1L1, PKIB,
PKIG, PKLR, PKM, PKN1, PKN2, PKP2, PKP3, PKP4, PLA2G12B, PLA2G15, PLA2G4D, PLA2G4E-AS1, PLAC1, PLAC8, PLAC9, PLAG1, PLAT, PLAUR, PLCB4, PLCD1, PLCD3, PLCG1-AS1, PLCH1, PLCL1, PLCXD1,
PLCXD2, PLD1, PLD2, PLD3, PLEC, PLEKHA1, PLEKHA2, PLEKHA3, PLEKHA4, PLEKHA5, PLEKHA6, PLEKHA7, PLEKHA8, PLEKHA8P1, PLEKHB1, PLEKHB2, PLEKHF2, PLEKHG3, PLEKHG4, PLEKHG5, PLEKHH1, PLEKHH2, PLEKHJ1, PLEKHM1, PLEKHM3,
PLEKHO2, PLG, PLGRKT, PLIN2, PLIN4, PLIN5, PLK1, PLK2, PLK3, PLK4, PLOD1, PLOD2, PLPP5, PLPP6, PLPP7, PLPPR1, PLRG1, PLS1, PLSCR1, PLSCR3, PLSCR4, PLSCR5, PLXDC1, PLXNB1, PLXNB3,
PLXND1, PMF1, PMFBP1, PML, PMM1, PMPCB, PMS2, PMS2CL, PMS2P3, PNISR, PNN, PNO1, PNP, PNPLA2, PNPLA6, PNPLA7, PNPLA8, PNPO, PNPT1, PNRC1, PNRC1-DT, POC1A, POC5, PODXL2, POFUT2,
POFUT3, POFUT4, POGK, POGLUT2, POGLUT3, POGZ, POLA1, POLD1, POLD2, POLD3, POLDIP3, POLE, POLG, POLG-DT, POLG2, POLK, POLL, POLN, POLQ, POLR1A, POLR1E, POLR1F, POLR1G, POLR1H, POLR1HASP,
POLR2B, POLR2C, POLR2D, POLR2F-AS1, POLR2H, POLR2J, POLR2J3-UPK3BL2, POLR2J4, POLR2K, POLR2L, POLR2M, POLR3A, POLR3B, POLR3C, POLR3D, POLR3E, POLR3G, POLR3GL, POLR3K, POM121, POM121C, POM121L2, POMGNT2, PON1, PON2,
PON3, POP1, POP4, POP7, POR, POT1, POTEF, POU2AF1, POU2F1, POU2F3, POU4F1, POU6F2, POU6F2-AS1, PPA1, PPA2, PPARD, PPARGC1A, PPARGC1B, PPCDC, PPFIA3, PPFIA4, PPFIBP1, PPFIBP2, PPHLN1, PPIA,
PPIAP68, PPIB, PPIF, PPIG, PPIL2, PPIL3, PPIL4, PPIP5K2, PPL, PPM1F, PPM1G, PPM1H, PPM1J, PPM1K, PPM1K-DT, PPM1L, PPM1N, PPOX, PPP1CA, PPP1CB, PPP1CC, PPP1R10, PPP1R12A, PPP1R12C, PPP1R13L,
PPP1R15A, PPP1R16A, PPP1R1C, PPP1R21, PPP1R35, PPP1R3C, PPP1R3D, PPP1R3E, PPP1R3G, PPP1R42, PPP1R8, PPP1R9A, PPP1R9B, PPP2CB, PPP2R1B, PPP2R2A, PPP2R5C, PPP2R5E, PPP3CB, PPP3CB-AS1, PPP3R1, PPP4C, PPP4R1, PPP4R2, PPP4R3B,
PPP4R3B-DT, PPP5D1P, PPP6C, PPP6R1, PPRC1, PPT2, PPWD1, PRAG1, PRAP1, PRC1, PRCC, PRCD, PRCP, PRDM10, PRDM11, PRDX1, PRDX2, PRDX3, PRDX6, PREB, PRELID2, PRELID3A, PREP, PREPL, PREX1,
PRH1, PRH1-PRR4, PRH2, PRICKLE1, PRIM1, PRIM2, PRIMPOL, PRKAA1, PRKAB1, PRKAB2, PRKACA, PRKCD, PRKCE, PRKCH, PRKCI, PRKCSH, PRKCZ, PRKCZ-DT, PRKD2, PRKDC, PRKG1-AS1, PRKG2-AS1, PRKN, PRKRA, PRKRIP1,
PRLHR, PRLR, PRMT1, PRMT5, PRMT5-DT, PRMT6, PRMT7, PRMT9, PRND, PRO1804, PROCA1, PRORSD1P, PROX1, PROX1-AS1, PRP4K, PRPF18, PRPF19, PRPF38A, PRPF4, PRPF40B, PRPF6, PRPS1, PRPSAP2, PRR15, PRR4,
PRR7, PRRC2A, PRRC2C, PRRG1, PRRG2, PRRT1, PRRT1B, PRRT2, PRRT3-AS1, PRSS12, PRSS23, PRSS48, PRSS51, PRTG, PRUNE1, PRUNE2, PRXL2A, PRXL2B, PSAP, PSAPL1, PSAT1, PSCA, PSD, PSD2-AS1, PSD3,
PSD4, PSEN1, PSMA1, PSMA3, PSMA3-AS1, PSMA5, PSMA6, PSMB1, PSMB3, PSMB4, PSMB6, PSMB7, PSMB8, PSMB9, PSMC1, PSMC2, PSMC5, PSMC6, PSMD1, PSMD10, PSMD11, PSMD12, PSMD14, PSMD14-DT, PSMD3,
PSMD4, PSMD5, PSMD6, PSMD7, PSMD7-DT, PSMD9, PSME1, PSME2, PSME2P3, PSME3, PSME4, PSMF1, PSMG1, PSMG4, PSORS1C1, PSPC1, PSPH, PSRC1, PSTK, PSTPIP1, PTAR1, PTBP1, PTBP2, PTBP3, PTCD1,
PTCD2, PTCD3, PTCH1, PTDSS1, PTEN, PTER, PTGES3, PTGR2, PTK2, PTK2B, PTK6, PTK7, PTMA, PTP4A1, PTP4A2, PTP4A3, PTPA, PTPMT1, PTPN1, PTPN11, PTPN12, PTPN14, PTPN18, PTPN2, PTPN4,
PTPN6, PTPRA, PTPRG, PTPRH, PTPRK, PTPRM, PTPRN, PTPRS, PTRH2, PTRHD1, PTTG1, PUM1, PUM2, PUM3, PURA, PURB, PURPL, PUS1, PUS10, PUS3, PUS7L, PWP1, PWWP2A, PWWP2B, PWWP3A,
PXDC1, PXK, PXMP2, PXN-AS1, PXYLP1, PYCR1, PYCR2, PYGO2, PYM1, PYROXD1, PYROXD2, PYURF, QARS1, QKI, QRICH1, QRSL1, QTGAL, R3HCC1, R3HDM2, R3HDM2-DT, RAB10, RAB11A, RAB11B, RAB11B-AS1, RAB11FIP3,
RAB11FIP4, RAB11FIP5, RAB12, RAB14, RAB17, RAB17-DT, RAB18, RAB1A, RAB20, RAB21, RAB22A, RAB23, RAB27A, RAB29, RAB2B, RAB30, RAB30-DT, RAB31, RAB32, RAB33B, RAB33B-AS1, RAB37, RAB3C, RAB3GAP1, RAB3GAP2,
RAB3IL1, RAB3IP, RAB3IP-DT, RAB42, RAB43, RAB5A, RAB5C, RAB5IF, RAB6A, RAB7A, RAB8A, RAB9A, RABEP1, RABEP2, RABEPK, RABGAP1L, RABGAP1L-DT, RABGEF1, RABGGTA, RABGGTB, RABL2B, RABL3, RAC1, RACGAP1, RACK1,
RAD1, RAD18, RAD21, RAD21-AS1, RAD23B, RAD50, RAD51, RAD51AP2, RAD51B, RAD52, RAD54L, RAD9A, RAD9B, RADIL, RADX, RAET1K, RAF1, RAG1, RAI14, RALA, RALB, RALGAPA1, RALGAPA2, RALGAPB, RALGPS2,
RALY, RAMP1, RAMP2, RAN, RANBP1, RANBP10, RANBP2, RANBP3, RANBP3-DT, RANBP6, RANBP9, RANGAP1, RANGRF, RAP1A, RAP1B, RAP1GAP, RAP1GDS1, RAP2A, RAP2B, RAP2C, RAP2C-AS1, RAPGEF2, RAPGEF4, RAPGEF5, RAPGEF6,
RARA, RARS1, RARS2, RASA1, RASAL2, RASAL2-AS1, RASGRF1, RASL11B, RASSF1, RASSF1-AS1, RASSF3, RASSF3-AS1, RASSF4, RASSF5, RASSF7, RAVER1, RBAK, RBAK-RBAKDN, RBBP5, RBBP6, RBBP8, RBBP9, RBFOX2, RBIS, RBKS,
RBL1, RBM10, RBM12, RBM12B, RBM12B-DT, RBM15B, RBM17, RBM19, RBM22, RBM23, RBM24, RBM25, RBM26, RBM26-AS1, RBM27, RBM27-POU4F3, RBM28, RBM34, RBM39, RBM4, RBM42, RBM45, RBM47, RBM48, RBM4B,
RBM6, RBM7, RBM8A, RBMS1, RBMS2, RBMS3-AS3, RBMX, RBMXL1, RBP1, RBP4, RBPJ, RBPJL, RBPMS, RBSN, RBX1, RC3H1, RC3H1-DT, RC3H2, RCAN1, RCAN3, RCBTB1, RCC1, RCC1L, RCC2, RCC2-AS1,
RCCD1, RCHY1, RCL1, RCN1, RCOR3, RDH10-AS1, RDH11, RDH12, RDH13, RDH14, RECQL, REEP5, REG4, REL, REL-DT, RELA, RELB, RELCH, RELL1, RELT, REP15, REPIN1, REPS1, RERE, RESF1,
RESP18, RETREG2, RETSAT, REV1, REV3L, REXO2, REXO4, REXO5, RFC1, RFC2, RFC3, RFC5, RFESD, RFPL2, RFT1, RFX3, RFXANK, RGL1, RGL2, RGMB, RGMB-AS1, RGPD8, RGS14, RGS17, RGS2
